microRNA set: TBC1D3P1-DHX40P1
Species: Homo sapiens
Database: miEAA, NPInter mature

microRNAs (1):
hsa-miR-155-3p
